Organism: Homo sapiens
Source: Orphanet rare diseases and associated genes

Associated genes (2):
- ABCA1 (ATP binding cassette subfamily A member 1): disease-causing germline mutation(s), PMID:15158913 PMID:22959828
- APOA1: disease-causing germline mutation(s), PMID:8240372 PMID:8282791

Disease: Apolipoprotein A-I deficiency
A rare lipoprotein metabolism disorder characterized biochemically by complete absence of apolipoprotein AI and extremely low plasma high density lipoprotein (HDL) cholesterol, and clinically by corneal opacities and xanthomas complicated with premature coronary heart disease (CHD).
Identifier: ORPHA:425
Parent terms: is a Hypoalphalipoproteinemia
